Organism: Homo sapiens
Source: DisGeNET, curated associations
Class: Disease or Syndrome

Associated genes (7):
- HAMP (hepcidin antimicrobial peptide): score 0.60; CTD; 2 papers
- CP (ceruloplasmin): score 0.40; CTD; 1 papers
- SLC40A1 (solute carrier family 40 member 1): score 0.40; CTD; 1 papers
- BMP6 (bone morphogenetic protein 6): score 0.39; GENOMICS_ENGLAND; 1 papers
- FTH1 (ferritin heavy chain 1): score 0.33; CTD; 1 papers
- CYBRD1 (cytochrome b reductase 1): score 0.32; GENOMICS_ENGLAND; 1 papers
- TF (transferrin): score 0.30; CTD; 1 papers

Disease: Iron Overload
UMLS: C0282193
